iModulon: SG_4 iModulon
Species: Methylotuvimicrobium buryatense 5GB1
Database: iModulonDB, dataset modulome
Category: Uncharacterized
Method: independent component analysis of an RNA expression compendium
Expression variance explained: 0.41%

Member genes:
- EQU24_RS11910: hypothetical protein
